# positive regulation of membrane depolarization

Organism: Homo sapiens
Source: Harmonizome dataset GO Biological Process Annotations 2025
Set type: biological process
Association: gene-biological process associations from curated gene annotations
Measurement: association by literature curation

Genes (7):
ANK3, DCN, KDR, MLLT11, MYOC, RACK1, TRPM4

Link: http://amigo.geneontology.org/amigo/term/GO:1904181
